Compound: CHEMBL491228
Species: Homo sapiens
Database: Probes & Drugs

Targets (4):
- CCNC (cyclin C): biochemical pActivity 8.52
- MAP3K8 (mitogen-activated protein kinase kinase kinase 8): biochemical pActivity 7.41; cellular pActivity 6.89
- CDK8 (cyclin dependent kinase 8): biochemical pActivity 8.52
- MAP2K1 (mitogen-activated protein kinase kinase 1): biochemical pActivity 4.75
